GOBP_NEGATIVE_REGULATION_OF_NUCLEOTIDE_CATABOLIC_PROCESS
Homo sapiens, MSigDB 2026.2.Hs, GO biological process

negative regulation of nucleotide catabolic process

Exact source: GO:0030812

Members (16):
- ACTN3 (actinin alpha 3)
- CBFA2T3 (CBFA2/RUNX1 partner transcriptional co-repressor 3)
- FBP1 (fructose-bisphosphatase 1)
- FLCN (folliculin)
- GIT1 (GIT ArfGAP 1)
- HDAC4 (histone deacetylase 4)
- NCOR1 (nuclear receptor corepressor 1)
- NUPR1 (nuclear protein 1, transcriptional regulator)
- PFKFB1 (6-phosphofructo-2-kinase/fructose-2,6-biphosphatase 1)
- PPARA (peroxisome proliferator activated receptor alpha)
- PPP2CA (protein phosphatase 2 catalytic subunit alpha)
- PRKACA (protein kinase cAMP-activated catalytic subunit alpha)
- SIRT6 (sirtuin 6)
- STING1 (stimulator of interferon response cGAMP interactor 1)
- TIGAR (TP53 induced glycolysis regulatory phosphatase)
- TRIM63 (tripartite motif containing 63)
